Set: GOBP_POSITIVE_REGULATION_OF_HEAT_GENERATION
Species: Homo sapiens
Database: MSigDB 2026.2.Hs, GO biological process
Description: positive regulation of heat generation
Exact source: GO:0031652

Members (9):
- HTR2A (5-hydroxytryptamine receptor 2A)
- NMU (neuromedin U)
- PTGS2 (prostaglandin-endoperoxide synthase 2)
- ABAT (4-aminobutyrate aminotransferase)
- IL1B (interleukin 1 beta)
- TNFRSF11A (TNF receptor superfamily member 11a)
- PTGER3 (prostaglandin E receptor 3)
- TNF (tumor necrosis factor)
- TNFSF11 (TNF superfamily member 11)
